Organism: Xenopus laevis
Source: Gene Ontology annotations
Aspect: molecular function
Evidence codes: IEA electronic annotation; ISS sequence or structural similarity

Genes annotated directly (2):
- flad1.L (flavin adenine dinucleotide synthetase 1 L homeolog): enables, IEA
- nudt6.L (nudix hydrolase 6 L homeolog): enables, ISS

GO term: FAD diphosphatase activity
Catalysis of the reaction: FAD + H2O = AMP + FMN.
Identifier: GO:0047884
Synonyms: FAD pyrophosphatase activity; FAD pyrophosphohydrolase activity
Parent terms: is a dinucleotide phosphatase activity
